transferase activity, transferring alkyl or aryl (other than methyl) groups
Saccharomyces cerevisiae S288C, Gene Ontology annotations

Catalysis of the transfer of an alkyl or aryl (but not methyl) group from one compound (donor) to another (acceptor).

Identifier: GO:0016765
Synonyms: transferase activity, transferring alkyl or aryl groups, other than methyl groups
Parent terms: is a transferase activity
Child terms with annotated genes: 6,7-dimethyl-8-ribityllumazine synthase activity (1); 3-deoxy-7-phosphoheptulonate synthase activity (2); 3-phosphoshikimate 1-carboxyvinyltransferase activity (1); O-acetylhomoserine aminocarboxypropyltransferase activity (2); cystathionine gamma-synthase activity (3); cysteine synthase activity (3); dihydropteroate synthase activity (1); glutathione transferase activity (9); hydroxymethylbilane synthase activity (1); methionine adenosyltransferase activity (2); prenyltransferase activity (17); riboflavin synthase activity (1); spermidine synthase activity (2); thiamine-phosphate diphosphorylase activity (1); spermine synthase activity (1); deoxyhypusine synthase activity (1); tRNA dimethylallyltransferase activity (1); 2-(3-amino-3-carboxypropyl)histidine synthase activity (4); tRNA 4-demethylwyosine alpha-amino-alpha-carboxypropyltransferase activity (1); rRNA small subunit aminocarboxypropyltransferase activity (1)
Aspect: molecular function
Evidence codes: IDA direct assay; IEA electronic annotation; TAS traceable author statement

Genes annotated directly (1):
- TRM12 (tRNA(Phe) (4-demethylwyosine(37)-C(7)) aminocarboxypropyltransferase): enables, IDA PMID:16642040; TAS

Genes annotated directly: enables, IEA (14):
YML082W NUS1 ERG20 COQ2 RER2 ERG9 SPE3 SPE4 SRT1 STR2 HSU1 ARO1 COX10 MET17

Further genes annotated to more specific terms (36):
ARO3, ARO4, BET2, BET4, BTS1, CBR1, CDC43, COQ1, DPH1, DPH2, DYS1, ECM4, ECM9, FOL1, GRX1, GRX2, GRX4, GTO1, GTO3, GTT1, GTT2, HEM3, KTI11, MCY1, MOD5,
MRS6, PAD1, RAM1, RAM2, RIB4, RIB5, SAM1, SAM2, THI6, TSR3, URE2
